# Ventricular Tachycardia

Organism: Rattus norvegicus
Source: Rat Genome Database disease ontology annotations
Evidence codes: IEP expression pattern; ISO sequence orthology

An abnormally rapid ventricular rhythm usually in excess of 150 beats per minute. It is generated within the ventricle below the BUNDLE OF HIS, either as autonomic impulse formation or reentrant impulse conduction. Depending on the etiology, onset of ventricular tachycardia can be paroxysmal (sudden) or nonparoxysmal, its wide QRS complexes can be uniform or polymorphic, and the ventricular beating may be independent of the atrial beating (AV dissociation).

Genes annotated directly (33):
- Lmna (lamin A/C): ISO from CTD PMID:15996213
- Cacna1c (calcium voltage-gated channel subunit alpha1 C): ISO from ClinVar PMID:25741868
- Creld1 (CRELD disulfide isomerase 1): ISO from ClinVar PMID:25741868
- Prkag2 (protein kinase AMP-activated non-catalytic subunit gamma 2): ISO from ClinVar PMID:24033266
- Gnai2 (G protein subunit alpha i2): ISO from ClinVar; ISO PMID:9637720
- Lama4 (laminin subunit alpha 4): ISO from ClinVar PMID:17576681
- Hcn4 (hyperpolarization activated cyclic nucleotide-gated potassium channel 4): ISO from ClinVar PMID:28492532
- Epo (erythropoietin): ISO from CTD PMID:18156309
- Atp2a2 (ATPase sarcoplasmic/endoplasmic reticulum Ca2+ transporting 2): susceptibility, ISO PMID:24048583
- Mybpc3 (myosin binding protein C3): ISO from ClinVar PMID:11499719
- Trpm4 (transient receptor potential cation channel, subfamily M, member 4): ISO from ClinVar PMID:25741868
- Ldb3 (LIM domain binding 3): ISO from ClinVar PMID:25741868
- Dsc2 (desmocollin 2): ISO from ClinVar PMID:25741868
- Pkp2 (plakophilin 2): ISO from ClinVar PMID:15489853
- Eya4 (EYA transcriptional coactivator and phosphatase 4): ISO from ClinVar PMID:25741868
- Cic (capicua transcriptional repressor): ISO from ClinVar
- Ttn (titin): ISO from ClinVar PMID:23396983
- Tnnt2 (troponin T2, cardiac type): ISO from CTD PMID:12600890
- Ank2 (ankyrin 2): ISO from ClinVar PMID:25741868
- Ptpn11 (protein tyrosine phosphatase, non-receptor type 11): ISO from ClinVar PMID:25741868
- Kcnj2 (potassium inwardly-rectifying channel, subfamily J, member 2): ISO from ClinVar PMID:15851159; ISO from CTD PMID:17546530
- Dsp (desmoplakin): ISO from ClinVar PMID:23396983
- Scn5a (sodium voltage-gated channel alpha subunit 5): ISO from ClinVar PMID:16199547; ISO from CTD PMID:18848812
- Casq2 (calsequestrin 2): ISO from CTD PMID:18052993; ISO from ClinVar PMID:25741868 | susceptibility, ISO PMID:11704930
- Abcc9 (ATP binding cassette subfamily C member 9): IEP PMID:15115899
- Ryr2 (ryanodine receptor 2): ISO from ClinVar PMID:11208676; ISO from CTD PMID:18052993
- Kcna5 (potassium voltage-gated channel subfamily A member 5): ISO from ClinVar PMID:25741868
- Jup (junction plakoglobin): ISO from ClinVar PMID:24033266
- Nos3 (nitric oxide synthase 3): ISO from CTD PMID:11761419
- Raf1 (Raf-1 proto-oncogene, serine/threonine kinase): ISO from ClinVar PMID:24033266
- Ppp3ca (protein phosphatase 3 catalytic subunit alpha): ISO PMID:15537502
- Nppb (natriuretic peptide B): ISO from CTD PMID:20339970
- Mylk2 (myosin light chain kinase 2): ISO from ClinVar PMID:25741868

Further genes annotated to more specific terms (18):
- Kcnh2 (potassium voltage-gated channel subfamily H member 2)
- Trdn (triadin)
- Kcne1 (potassium voltage-gated channel subfamily E regulatory subunit 1)
- Dsg2 (desmoglein 2)
- Tpm1 (tropomyosin 1)
- Tecrl (trans-2,3-enoyl-CoA reductase-like)
- Fbn1 (fibrillin 1)
- Klhl8 (kelch-like family member 8)
- Kcnq1 (potassium voltage-gated channel subfamily Q member 1)
- Akap9 (A-kinase anchoring protein 9)
- Gabra1 (gamma-aminobutyric acid type A receptor subunit alpha 1)
- Fkbp1b (FKBP prolyl isomerase 1B)
- Calm3 (calmodulin 3)
- Vangl1 (VANGL planar cell polarity protein 1)
- Calm1 (calmodulin 1)
- Tango2 (transport and golgi organization 2 homolog)
- Cyp3a2 (cytochrome P450, family 3, subfamily a, polypeptide 2)
- Col11a1 (collagen type XI alpha 1 chain)

Identifier: DOID:9005141
Synonyms: Ventricular Tachycardias
Parent terms: is a Tachycardia
Child terms with annotated genes: catecholaminergic polymorphic ventricular tachycardia (19); Torsades de Pointes (10); Familial Ventricular Tachycardia (3)
